microRNA set: serine phosphorylation of STAT protein
Species: Homo sapiens
Database: miEAA, miRPathDB GO Biological process mature

microRNAs (1):
- hsa-miR-199b-5p
